Organism: Sus scrofa
Source: miEAA, miRBase Seed family mature

microRNAs (1):
- ssc-miR-9804-5p

microRNA set: CCAGGAU
